# platelet-derived growth factor receptor binding

Organism: Homo sapiens
Source: Harmonizome dataset GO Molecular Function Annotations
Set type: molecular function
Association: gene-molecular function associations from curated gene annotations
Measurement: association by literature curation

Interacting selectively and non-covalently with the platelet-derived growth factor receptor. (Gene Ontology, GO_0005161)

Genes (15):
- IL1R1 (interleukin 1 receptor type 1)
- ITGA5 (integrin subunit alpha 5)
- ITGB3 (integrin subunit beta 3)
- LYN (LYN proto-oncogene, Src family tyrosine kinase)
- PDGFA (platelet derived growth factor subunit A)
- PDGFB (platelet derived growth factor subunit B)
- PDGFC (platelet derived growth factor C)
- PDGFD (platelet derived growth factor D)
- PDGFRA (platelet derived growth factor receptor alpha)
- PDGFRB (platelet derived growth factor receptor beta)
- PTEN (phosphatase and tensin homolog)
- PTPRJ (protein tyrosine phosphatase receptor type J)
- TYMP (thymidine phosphorylase)
- VEGFA (vascular endothelial growth factor A)
- VEGFD (vascular endothelial growth factor D)

Link: http://amigo.geneontology.org/amigo/term/GO:0005161
